ZNF837 (zinc finger protein 837)
Homo sapiens, ChEA3 tissue library, skin

Content: genes co-expressed with the factor in samples of this tissue

Co-expressed genes (300):
TMEM250, UBALD1, FKBP8, ZNF205, ZNF787, ZBTB45, ZNF653, GIPC1, CORO1B, STUB1, ZDHHC1, HOMER3, MAF1, NELFB, STK11, RNF126, ZDHHC8, B4GALT2, ABHD17A, CSNK1G2, GNB2, NSMF, HSF1, SIRT6, DOHH,
DEXI, ZNF777, STARD3, TMUB1, TMEM129, TRAF7, AXIN1, PEX10, DGKZ, RP11-80H5.5, TAF6L, SGTA, NFKBIL1, MAP2K2, CDC34, INTS15, RAB11B, PRR12, FOXO3B, COPE, BTBD2, REXO1, INO80E, YKT6, GTPBP6,
ZNF219, MED25, SENP3, ISOC2, ATAD3A, KCTD17, RALY, RABL6, PPP5C, FZR1, FASTK, PRR7, SCAF1, FBXW5, UBE2J2, KLF16, PWWP2B, UBTD1, TSSK6, EVI5L, WIZ, STRN4, RAB35, EPN1, TMEM259,
ZNF865, PPP1R14B, EXOC3L1, BAX, TSPAN17, MIB2, MGAT4B, ZBTB22, AP1S1, MBD3, RBM42, SLC33A2, MZT2B, AKT1S1, ADAT3, SDHAF1, MED24, TLE5, CCDC106, SCAND1, PTPA, CLPTM1L, RPS6KA4, USP5, DAPK3,
TMEM102, RAB5C, ARHGDIA, APH1A, AP2A1, CHMP1A, MARK4, DVL1, TSC22D4, PPDPF, LRFN4, SLC52A2, ZNF358, MRPS34, USF2, AC018755.16, TP53I13, PRMT1, ZNF524, ERF, MRPL12, SF3A2, AKT1, BAG6, ATG4D,
PTGES2, KEAP1, TMEM198, SZRD1, ESRRA, TRABD, CACTIN, UBXN6, ZMYND19, UBE2M, SDF4, UPF1, ATXN7L3, RAB1B, CENPB, FAAP100, KLC2, PSKH1, GFER, ARL6IP4, CYC1, PFKL, PNPLA6, LEMD2, GUK1,
FBXL19, TSR3, DDX54, RIC8A, SBF1, ADRM1, SLC25A39, CHTF8, ABHD8, FPGS, ZNF428, AC093724.2, ELK1, HCG4P7, BORCS6, PIK3R2, TBL3, IMPDH1, SLC75A1, CDK16, SSBP4, SH2B2, CCDC61, LRRC73, U2AF2,
SLC2A4RG, CHPF, NADK, IRF2BP1, TRIR, DCAF15, SCYL1, BSG, SNAPC2, DUS3L, NCLN, PLXNB2, SLC4A3, TSSC4, RELL2, LRP3, PPP2R5D, SLC66A2, ZFPM1, MAP7D1, PPM1J, ABHD16B, SLC38A10, PPP6R1, ATP13A2,
MED16, WDTC1, SCRIB, GSK3A, SCAP, ZER1, SLC25A6, CCDC124, ARF5, SPATA2L, TAB1, NHLRC1, MAPRE3, GNL1, CDC37, TRIP6, IRAK1, METRN, PRELID1, DDRGK1, WDR18, CALM3, ZNF598, DNAJC5, PHRF1,
CPTP, XAB2, URM1, SLC39A3, LLGL1, DRD2, GTF2H4, CD151, TRMT2A, SORBS3, ZNHIT2, PICK1, C8orf82, SLX9, CARM1, PHETA1, ZC3H3, SEPTIN9, SKIC2, AAMP, CDIPT, LZTS2, YDJC, NUCB1, WDR5,
CTDNEP1, MADCAM1, MRPL41, MRPL4, TNIP2, AGPAT2, SHARPIN, PRPF40B, GNA11, ENDOG, BCL2L1, GPX1, PCBP4, ZNF628, GRINA, PSMD3, ABHD12, GJD3, TMED9, CLPTM1, TRMT61A, FOXP4, POLDIP2, RPS2P5, INTS5,
MTA2, PLD3, HGS, OGFR, AKT2, NUBP2, CPLANE2, TAOK2, CCDC87, PGLS, SMARCB1, TOLLIP, TBC1D9B, HIRA, MLF2, DYRK1B, SH3BP5L, VARS1, PIN1, TMEM238, MAPK7, INTS1, PPAN, PACSIN3, PPP1R16A
